GO term: outer ear morphogenesis
Species: Bos taurus
Database: Gene Ontology annotations
Description: The process in which the anatomical structures of the outer ear are generated and organized. The outer ear is the part of the ear external to the tympanum (eardrum). It consists of a tube (the external auditory meatus) that directs sound waves on to the tympanum, and may also include the external pinna, which extends beyond the skull.
Identifier: GO:0042473
Parent terms: is a embryonic morphogenesis; part of ear morphogenesis
Aspect: biological process
Evidence codes: IEA electronic annotation; ISS sequence or structural similarity

Genes annotated directly (2):
- HOXA1 (homeobox A1): involved in, IEA
- PRKRA (protein activator of interferon induced protein kinase EIF2AK2): involved in, ISS
